# advanced circadian behavior phase

Organism: Mus musculus
Source: Mouse Genome Informatics, Mammalian Phenotype annotations of single-gene genotypes

increase in the phase relationship between a temporal synchronizing event (such as light cycle) and a behavioral phase reference point of an animal (such as activity onset)

Genes whose perturbation gives this phenotype (7):
- Play46: Play46/Play46<+> PMID:15248865
- Zfhx3 (zinc finger homeobox 3): Zfhx3<Sci>/Zfhx3<+> PMID:15248865
- Syt10 (synaptotagmin X): Syt10<tm1.1(icre)Geno>/Syt10<tm1.1(icre)Geno> PMID:21921292
- Nr1d1 (nuclear receptor subfamily 1, group D, member 1): Nr1d1<tm1Schb>/Nr1d1<tm1Schb> PMID:12150932
- Rasd1 (RAS, dexamethasone-induced 1): Rasd1<tm1Pngr>/Rasd1<tm1Pngr> PMID:15339652
- Sfl: Sfl/Sfl<+> PMID:15248865
- Clock (clock circadian regulator): Clock<tm1.1Rep>/Clock<tm1.1Rep> PMID:16675400

Identifier: MP:0020474
Synonyms: advanced circadian behaviour phase; decreased circadian behavior phase delay; decreased circadian behaviour phase delay
Parent terms: is a abnormal circadian behavior phase
